STAG2 (STAG2 cohesin complex component)
Homo sapiens, TransmiR v3, ChIP-seq

Level 1: binding at a predicted promoter (485):
hsa-mir-5680, hsa-mir-12119, hsa-mir-185, hsa-mir-1843, hsa-mir-3649, hsa-mir-5692c-2, hsa-mir-3153, hsa-mir-5684, hsa-mir-10401, hsa-mir-3686, hsa-mir-9986, hsa-mir-202, hsa-mir-4665, hsa-mir-617, hsa-mir-6883, hsa-mir-5089, hsa-mir-4683, hsa-mir-500b, hsa-mir-3167, hsa-mir-4505, hsa-mir-3085, hsa-mir-4783, hsa-mir-3913-2, hsa-mir-613, hsa-mir-6872,
hsa-mir-129-2, hsa-mir-4531, hsa-mir-1233-1, hsa-mir-5579, hsa-mir-4486, hsa-mir-1267, hsa-mir-548u, hsa-mir-4296, hsa-mir-6080, hsa-mir-6862-2, hsa-mir-6083, hsa-mir-3190, hsa-mir-3921, hsa-mir-1268a, hsa-mir-1-1, hsa-mir-10396b, hsa-mir-548ac, hsa-mir-4527, hsa-mir-4256, hsa-mir-1233-2, hsa-mir-4450, hsa-mir-1268b, hsa-mir-8070, hsa-mir-3183, hsa-mir-5691,
hsa-mir-6071, hsa-mir-345, hsa-mir-3648-2, hsa-mir-5693, hsa-mir-20a, hsa-mir-4434, hsa-mir-141, hsa-mir-4517, hsa-mir-3664, hsa-mir-3198-2, hsa-mir-563, hsa-mir-4645, hsa-mir-548q, hsa-mir-152, hsa-mir-6813, hsa-mir-196a-1, hsa-mir-4322, hsa-mir-7973-2, hsa-mir-6069, hsa-mir-708, hsa-mir-3134, hsa-mir-4740, hsa-mir-718, hsa-mir-18a, hsa-mir-760,
hsa-mir-3648-1, hsa-mir-212, hsa-mir-592, hsa-mir-6760, hsa-mir-4714, hsa-mir-6089-1, hsa-mir-3194, hsa-mir-7153, hsa-mir-6870, hsa-mir-548aa-2, hsa-mir-1271, hsa-mir-8065, hsa-mir-17, hsa-mir-3913-1, hsa-mir-10398, hsa-mir-4477b, hsa-mir-4677, hsa-mir-4734, hsa-mir-5703, hsa-mir-22, hsa-mir-6716, hsa-mir-4254, hsa-mir-128-2, hsa-mir-9-3, hsa-mir-4495,
hsa-mir-4739, hsa-mir-3917, hsa-mir-1302-3, hsa-mir-190a, hsa-mir-4762, hsa-mir-12124, hsa-mir-4421, hsa-mir-1264, hsa-mir-660, hsa-mir-4444-1, hsa-mir-6500, hsa-mir-6756, hsa-mir-4316, hsa-mir-7845, hsa-mir-204, hsa-mir-3122, hsa-mir-8052, hsa-mir-532, hsa-mir-4795, hsa-mir-4478, hsa-mir-3529, hsa-mir-200c, hsa-mir-764, hsa-mir-5188, hsa-mir-1205,
hsa-mir-3661, hsa-mir-6823, hsa-mir-6770-2, hsa-mir-3610, hsa-mir-3927, hsa-mir-6878, hsa-mir-1234, hsa-mir-10399, hsa-mir-4319, hsa-mir-26a-1, hsa-mir-548d-2, hsa-mir-670, hsa-mir-5008, hsa-mir-4425, hsa-mir-6828, hsa-mir-125b-1, hsa-mir-133a-2, hsa-mir-4492, hsa-mir-151b, hsa-mir-4442, hsa-mir-3714, hsa-mir-6791, hsa-mir-1284, hsa-mir-3166, hsa-mir-3909,
hsa-mir-192, hsa-mir-4733, hsa-mir-4796, hsa-mir-3182, hsa-mir-3180-3, hsa-mir-6073, hsa-mir-6871, hsa-mir-6129, hsa-mir-19a, hsa-mir-4802, hsa-mir-9-2, hsa-mir-6788, hsa-mir-3943, hsa-mir-4536-2, hsa-mir-5707, hsa-mir-12121, hsa-mir-3116-2, hsa-mir-501, hsa-mir-6731, hsa-mir-3919, hsa-mir-4504, hsa-mir-4747, hsa-mir-6077, hsa-mir-3675, hsa-mir-1245b,
hsa-mir-759, hsa-mir-4513, hsa-mir-548h-5, hsa-mir-362, hsa-mir-4652, hsa-mir-10392, hsa-mir-661, hsa-mir-2681, hsa-mir-5704, hsa-mir-603, hsa-mir-7-2, hsa-mir-1285-2, hsa-mir-1184-1, hsa-mir-150, hsa-mir-4324, hsa-mir-548f-5, hsa-mir-4476, hsa-mir-7155, hsa-mir-548f-3, hsa-mir-4266, hsa-mir-1179, hsa-mir-7151, hsa-mir-4681, hsa-mir-4640, hsa-mir-298,
hsa-mir-10396a, hsa-mir-548ay, hsa-mir-568, hsa-mir-3191, hsa-mir-4466, hsa-mir-3158-2, hsa-mir-5002, hsa-mir-99a, hsa-mir-1260b, hsa-mir-139, hsa-mir-3179-2, hsa-mir-3663, hsa-mir-550a-2, hsa-mir-12113, hsa-mir-659, hsa-mir-4757, hsa-mir-4285, hsa-mir-4463, hsa-mir-6798, hsa-mir-10400, hsa-mir-3976, hsa-mir-92a-1, hsa-mir-3188, hsa-mir-130a, hsa-mir-12126,
hsa-mir-5186, hsa-mir-191, hsa-mir-1302-9, hsa-mir-12133, hsa-mir-6506, hsa-mir-3915, hsa-mir-6755, hsa-mir-616, hsa-mir-6090, hsa-mir-1911, hsa-mir-2116, hsa-mir-1288, hsa-mir-449b, hsa-mir-1225, hsa-mir-3615, hsa-mir-137, hsa-mir-4540, hsa-mir-1206, hsa-mir-4741, hsa-mir-203b, hsa-mir-12128, hsa-mir-3185, hsa-mir-3196, hsa-mir-10525, hsa-mir-7-1,
hsa-mir-502, hsa-mir-6132, hsa-mir-5696, hsa-mir-126, hsa-mir-296, hsa-mir-12136, hsa-mir-122b, hsa-mir-4268, hsa-mir-194-2, hsa-mir-5047, hsa-mir-6805, hsa-mir-7852, hsa-mir-4530, hsa-mir-12122, hsa-mir-1302-5, hsa-mir-548ai, hsa-mir-6774, hsa-mir-448, hsa-mir-8057, hsa-mir-1289-1, hsa-mir-6724-1, hsa-mir-10526, hsa-mir-195, hsa-mir-4453, hsa-mir-4748,
hsa-mir-12127, hsa-mir-320b-2, hsa-mir-4730, hsa-mir-6800, hsa-mir-4435-2, hsa-mir-4660, hsa-mir-3180-2, hsa-mir-615, hsa-mir-3925, hsa-mir-6505, hsa-mir-5571, hsa-mir-10523, hsa-mir-1302-10, hsa-mir-3128, hsa-mir-12125, hsa-mir-651, hsa-mir-6759, hsa-mir-181c, hsa-mir-1237, hsa-mir-4514, hsa-mir-1302-2, hsa-mir-4465, hsa-mir-4430, hsa-mir-4483, hsa-mir-548an,
hsa-mir-3180-5, hsa-mir-3678, hsa-mir-378d-1, hsa-mir-6763, hsa-mir-449a, hsa-mir-4771-2, hsa-mir-4656, hsa-mir-548x-2, hsa-mir-320b-1, hsa-mir-4710, hsa-mir-3164, hsa-mir-4695, hsa-mir-4764, hsa-mir-6793, hsa-mir-9899, hsa-mir-7109, hsa-mir-938, hsa-mir-6511a-2, hsa-mir-8076, hsa-mir-2355, hsa-mir-375, hsa-mir-6724-3, hsa-mir-4674, hsa-mir-6082, hsa-mir-1238,
hsa-mir-3671, hsa-mir-4251, hsa-mir-598, hsa-mir-8058, hsa-mir-7855, hsa-mir-125b-2, hsa-mir-132, hsa-mir-425, hsa-mir-548v, hsa-mir-6880, hsa-mir-3180-1, hsa-mir-10a, hsa-mir-3124, hsa-mir-6875, hsa-mir-6859-2, hsa-mir-3160-2, hsa-mir-9903, hsa-mir-4521, hsa-mir-12114, hsa-mir-604, hsa-mir-378i, hsa-mir-942, hsa-mir-4460, hsa-mir-6529, hsa-mir-6743,
hsa-mir-6844, hsa-mir-4481, hsa-mir-9851, hsa-mir-1470, hsa-mir-6773, hsa-mir-3159, hsa-mir-12135, hsa-mir-1972-1, hsa-mir-4522, hsa-mir-1298, hsa-mir-6724-4, hsa-mir-7156, hsa-mir-197, hsa-mir-497, hsa-mir-3198-1, hsa-mir-8067, hsa-mir-500a, hsa-mir-330, hsa-mir-6835, hsa-mir-1976, hsa-mir-7977, hsa-mir-6764, hsa-mir-483, hsa-mir-1228, hsa-mir-638,
hsa-mir-34a, hsa-mir-4756, hsa-mir-4294, hsa-mir-12115, hsa-mir-6826, hsa-mir-3650, hsa-mir-2682, hsa-mir-4690, hsa-mir-551a, hsa-mir-4766, hsa-mir-8089, hsa-mir-188, hsa-mir-7854, hsa-mir-6131, hsa-mir-3174, hsa-mir-3179-3, hsa-let-7c, hsa-mir-4253, hsa-mir-12129, hsa-mir-769, hsa-mir-9902-2, hsa-mir-5787, hsa-mir-4443, hsa-mir-4753, hsa-mir-371b,
hsa-mir-6782, hsa-mir-10522, hsa-mir-4794, hsa-mir-6068, hsa-mir-6504, hsa-mir-5689, hsa-mir-564, hsa-mir-1538, hsa-mir-561, hsa-mir-342, hsa-mir-101-1, hsa-mir-8072, hsa-mir-548ah, hsa-mir-9900, hsa-mir-548ak, hsa-mir-4304, hsa-mir-6796, hsa-mir-3908, hsa-mir-3975, hsa-mir-196a-2, hsa-mir-5708, hsa-mir-611, hsa-mir-6842, hsa-mir-675, hsa-mir-4712,
hsa-mir-3064, hsa-mir-711, hsa-mir-4297, hsa-mir-582, hsa-mir-1184-2, hsa-mir-612, hsa-mir-6860, hsa-mir-19b-1, hsa-mir-6886, hsa-mir-511, hsa-mir-1184-3, hsa-mir-6784, hsa-mir-124-3, hsa-mir-9898, hsa-mir-1301, hsa-mir-11401, hsa-mir-6780a, hsa-mir-181d, hsa-mir-618, hsa-mir-671, hsa-mir-4705, hsa-mir-6724-2, hsa-mir-218-1, hsa-mir-10397, hsa-mir-4672,
hsa-mir-1912, hsa-mir-5088, hsa-mir-4767, hsa-mir-4692, hsa-mir-449c, hsa-mir-4488, hsa-mir-1207, hsa-mir-3132, hsa-mir-5087, hsa-mir-658, hsa-mir-3665, hsa-mir-6508, hsa-mir-4267, hsa-mir-8063, hsa-mir-12132, hsa-mir-4680, hsa-mir-6757, hsa-mir-6730, hsa-mir-548z, hsa-mir-3622a, hsa-mir-11399, hsa-mir-4464, hsa-mir-1290, hsa-mir-4325, hsa-mir-6765,
hsa-mir-4746, hsa-mir-646, hsa-mir-623, hsa-mir-4310, hsa-let-7i, hsa-mir-128-1, hsa-mir-1199, hsa-mir-3180-4, hsa-mir-4638, hsa-mir-4252

Level 2: binding at a promoter supported by high-throughput data (610):
hsa-let-7a-1, hsa-let-7a-2, hsa-let-7d, hsa-let-7f-1, hsa-let-7f-2, hsa-let-7g, hsa-mir-100, hsa-mir-101-2, hsa-mir-103a-1, hsa-mir-103a-2, hsa-mir-106b, hsa-mir-107, hsa-mir-1180, hsa-mir-1181, hsa-mir-1182, hsa-mir-1183, hsa-mir-1200, hsa-mir-1204, hsa-mir-1224, hsa-mir-1226, hsa-mir-1227, hsa-mir-1229, hsa-mir-1231, hsa-mir-1236, hsa-mir-1243,
hsa-mir-1244-1, hsa-mir-1247, hsa-mir-1248, hsa-mir-1249, hsa-mir-1252, hsa-mir-1253, hsa-mir-1254-1, hsa-mir-1255a, hsa-mir-1255b-2, hsa-mir-1258, hsa-mir-1262, hsa-mir-1272, hsa-mir-1273c, hsa-mir-1273d, hsa-mir-1273f, hsa-mir-1273g, hsa-mir-1273h, hsa-mir-1276, hsa-mir-1278, hsa-mir-1281, hsa-mir-1285-1, hsa-mir-1286, hsa-mir-1287, hsa-mir-1289-2, hsa-mir-1292,
hsa-mir-1293, hsa-mir-1294, hsa-mir-1296, hsa-mir-1302-11, hsa-mir-1302-4, hsa-mir-1303, hsa-mir-1304, hsa-mir-1305, hsa-mir-1322, hsa-mir-1343, hsa-mir-135b, hsa-mir-138-1, hsa-mir-1469, hsa-mir-147b, hsa-mir-148a, hsa-mir-148b, hsa-mir-149, hsa-mir-151a, hsa-mir-153-2, hsa-mir-1537, hsa-mir-1539, hsa-mir-15a, hsa-mir-16-1, hsa-mir-182, hsa-mir-1825,
hsa-mir-183, hsa-mir-186, hsa-mir-187, hsa-mir-1908, hsa-mir-1909, hsa-mir-1910, hsa-mir-1913, hsa-mir-1914, hsa-mir-193a, hsa-mir-193b, hsa-mir-196b, hsa-mir-198, hsa-mir-199a-2, hsa-mir-203a, hsa-mir-21, hsa-mir-210, hsa-mir-2110, hsa-mir-214, hsa-mir-218-2, hsa-mir-221, hsa-mir-222, hsa-mir-224, hsa-mir-2276, hsa-mir-2277, hsa-mir-2278,
hsa-mir-23a, hsa-mir-23b, hsa-mir-24-1, hsa-mir-24-2, hsa-mir-2467, hsa-mir-25, hsa-mir-26a-2, hsa-mir-26b, hsa-mir-27a, hsa-mir-27b, hsa-mir-28, hsa-mir-2861, hsa-mir-2909, hsa-mir-29b-2, hsa-mir-29c, hsa-mir-30b, hsa-mir-30c-1, hsa-mir-30d, hsa-mir-30e, hsa-mir-3115, hsa-mir-3116-1, hsa-mir-3120, hsa-mir-3121, hsa-mir-3125, hsa-mir-3126,
hsa-mir-3127, hsa-mir-3129, hsa-mir-3130-2, hsa-mir-3133, hsa-mir-3135a, hsa-mir-3137, hsa-mir-3138, hsa-mir-3139, hsa-mir-3140, hsa-mir-3146, hsa-mir-3150a, hsa-mir-3155a, hsa-mir-3157, hsa-mir-3160-1, hsa-mir-3161, hsa-mir-3162, hsa-mir-3163, hsa-mir-3165, hsa-mir-3170, hsa-mir-3173, hsa-mir-3175, hsa-mir-3176, hsa-mir-3177, hsa-mir-3179-1, hsa-mir-3179-4,
hsa-mir-3181, hsa-mir-3189, hsa-mir-3192, hsa-mir-3193, hsa-mir-3197, hsa-mir-32, hsa-mir-3200, hsa-mir-3202-1, hsa-mir-320e, hsa-mir-326, hsa-mir-335, hsa-mir-339, hsa-mir-33a, hsa-mir-33b, hsa-mir-340, hsa-mir-3605, hsa-mir-3609, hsa-mir-361, hsa-mir-3611, hsa-mir-3613, hsa-mir-3614, hsa-mir-3616, hsa-mir-3651, hsa-mir-3652, hsa-mir-3653,
hsa-mir-3654, hsa-mir-3655, hsa-mir-3657, hsa-mir-3658, hsa-mir-3659, hsa-mir-365a, hsa-mir-365b, hsa-mir-3662, hsa-mir-3666, hsa-mir-3677, hsa-mir-3679, hsa-mir-3680-1, hsa-mir-3680-2, hsa-mir-3684, hsa-mir-3688-2, hsa-mir-3691, hsa-mir-3692, hsa-mir-378a, hsa-mir-378d-2, hsa-mir-378g, hsa-mir-383, hsa-mir-3922, hsa-mir-3929, hsa-mir-3935, hsa-mir-3936,
hsa-mir-3939, hsa-mir-3941, hsa-mir-3942, hsa-mir-3944, hsa-mir-3960, hsa-mir-3973, hsa-mir-3978, hsa-mir-424, hsa-mir-4257, hsa-mir-4263, hsa-mir-4274, hsa-mir-4287, hsa-mir-4292, hsa-mir-4301, hsa-mir-4315-1, hsa-mir-4315-2, hsa-mir-4317, hsa-mir-4320, hsa-mir-4323, hsa-mir-4326, hsa-mir-4422, hsa-mir-4423, hsa-mir-4424, hsa-mir-4427, hsa-mir-4428,
hsa-mir-4436b-1, hsa-mir-4438, hsa-mir-4439, hsa-mir-4440, hsa-mir-4441, hsa-mir-4447, hsa-mir-4448, hsa-mir-4449, hsa-mir-4451, hsa-mir-4452, hsa-mir-4459, hsa-mir-4467, hsa-mir-4469, hsa-mir-4470, hsa-mir-4473, hsa-mir-4474, hsa-mir-4480, hsa-mir-4485, hsa-mir-4489, hsa-mir-4498, hsa-mir-4499, hsa-mir-4500, hsa-mir-4503, hsa-mir-450a-1, hsa-mir-450a-2,
hsa-mir-450b, hsa-mir-4511, hsa-mir-4512, hsa-mir-4515, hsa-mir-4519, hsa-mir-452, hsa-mir-4523, hsa-mir-4525, hsa-mir-4526, hsa-mir-4528, hsa-mir-4535, hsa-mir-455, hsa-mir-4633, hsa-mir-4635, hsa-mir-4637, hsa-mir-4639, hsa-mir-4641, hsa-mir-4642, hsa-mir-4644, hsa-mir-4646, hsa-mir-4647, hsa-mir-4648, hsa-mir-4651, hsa-mir-4654, hsa-mir-4655,
hsa-mir-4657, hsa-mir-4658, hsa-mir-4663, hsa-mir-4664, hsa-mir-4666a, hsa-mir-4666b, hsa-mir-4667, hsa-mir-4668, hsa-mir-4669, hsa-mir-4671, hsa-mir-4673, hsa-mir-4676, hsa-mir-4684, hsa-mir-4685, hsa-mir-4687, hsa-mir-4688, hsa-mir-4698, hsa-mir-4700, hsa-mir-4701, hsa-mir-4706, hsa-mir-4713, hsa-mir-4720, hsa-mir-4721, hsa-mir-4722, hsa-mir-4723,
hsa-mir-4724, hsa-mir-4725, hsa-mir-4727, hsa-mir-4728, hsa-mir-4729, hsa-mir-4731, hsa-mir-4738, hsa-mir-4744, hsa-mir-4745, hsa-mir-4749, hsa-mir-4750, hsa-mir-4755, hsa-mir-4758, hsa-mir-4761, hsa-mir-4768, hsa-mir-4769, hsa-mir-4773-1, hsa-mir-4774, hsa-mir-4775, hsa-mir-4777, hsa-mir-4781, hsa-mir-4782, hsa-mir-4784, hsa-mir-4785, hsa-mir-4786,
hsa-mir-4787, hsa-mir-4797, hsa-mir-4798, hsa-mir-4799, hsa-mir-4800, hsa-mir-4803, hsa-mir-4804, hsa-mir-484, hsa-mir-491, hsa-mir-4999, hsa-mir-499a, hsa-mir-5000, hsa-mir-5001, hsa-mir-5003, hsa-mir-5006, hsa-mir-5009, hsa-mir-503, hsa-mir-504, hsa-mir-505, hsa-mir-5090, hsa-mir-5091, hsa-mir-5094, hsa-mir-5095, hsa-mir-5096, hsa-mir-5187,
hsa-mir-5190, hsa-mir-5191, hsa-mir-5192, hsa-mir-5194, hsa-mir-542, hsa-mir-548a-3, hsa-mir-548al, hsa-mir-548aq, hsa-mir-548ar, hsa-mir-548as, hsa-mir-548aw, hsa-mir-548b, hsa-mir-548bb, hsa-mir-548c, hsa-mir-548d-1, hsa-mir-548e, hsa-mir-548f-1, hsa-mir-548j, hsa-mir-548k, hsa-mir-548n, hsa-mir-548o-2, hsa-mir-548s, hsa-mir-548t, hsa-mir-548w, hsa-mir-550a-1,
hsa-mir-550a-3, hsa-mir-551b, hsa-mir-553, hsa-mir-555, hsa-mir-556, hsa-mir-558, hsa-mir-5581, hsa-mir-5582, hsa-mir-5584, hsa-mir-5585, hsa-mir-5586, hsa-mir-5587, hsa-mir-559, hsa-mir-562, hsa-mir-566, hsa-mir-567, hsa-mir-5682, hsa-mir-5687, hsa-mir-5688, hsa-mir-569, hsa-mir-5690, hsa-mir-5697, hsa-mir-5699, hsa-mir-5706, hsa-mir-574,
hsa-mir-575, hsa-mir-576, hsa-mir-578, hsa-mir-581, hsa-mir-583, hsa-mir-585, hsa-mir-586, hsa-mir-588, hsa-mir-590, hsa-mir-591, hsa-mir-595, hsa-mir-597, hsa-mir-600, hsa-mir-601, hsa-mir-605, hsa-mir-607, hsa-mir-6070, hsa-mir-6075, hsa-mir-6079, hsa-mir-6081, hsa-mir-6084, hsa-mir-6124, hsa-mir-6125, hsa-mir-614, hsa-mir-6165,
hsa-mir-619, hsa-mir-620, hsa-mir-621, hsa-mir-625, hsa-mir-626, hsa-mir-628, hsa-mir-629, hsa-mir-630, hsa-mir-634, hsa-mir-636, hsa-mir-639, hsa-mir-640, hsa-mir-641, hsa-mir-643, hsa-mir-644a, hsa-mir-647, hsa-mir-648, hsa-mir-6509, hsa-mir-6510, hsa-mir-6511a-1, hsa-mir-6511b-1, hsa-mir-6511b-2, hsa-mir-6512, hsa-mir-6513, hsa-mir-6514,
hsa-mir-6515, hsa-mir-6516, hsa-mir-652, hsa-mir-663a, hsa-mir-664a, hsa-mir-6717, hsa-mir-6726, hsa-mir-6729, hsa-mir-6733, hsa-mir-6734, hsa-mir-6735, hsa-mir-6736, hsa-mir-6738, hsa-mir-6739, hsa-mir-6740, hsa-mir-6741, hsa-mir-6742, hsa-mir-6745, hsa-mir-6748, hsa-mir-6749, hsa-mir-6750, hsa-mir-6753, hsa-mir-6762, hsa-mir-6766, hsa-mir-6767,
hsa-mir-6768, hsa-mir-6769a, hsa-mir-6769b, hsa-mir-6770-1, hsa-mir-6770-3, hsa-mir-6772, hsa-mir-6775, hsa-mir-6776, hsa-mir-6777, hsa-mir-6778, hsa-mir-6779, hsa-mir-6780b, hsa-mir-6781, hsa-mir-6783, hsa-mir-6785, hsa-mir-6787, hsa-mir-6789, hsa-mir-6790, hsa-mir-6792, hsa-mir-6794, hsa-mir-6797, hsa-mir-6799, hsa-mir-6802, hsa-mir-6803, hsa-mir-6804,
hsa-mir-6806, hsa-mir-6807, hsa-mir-6808, hsa-mir-6809, hsa-mir-6810, hsa-mir-6811, hsa-mir-6812, hsa-mir-6814, hsa-mir-6816, hsa-mir-6817, hsa-mir-6818, hsa-mir-6819, hsa-mir-6821, hsa-mir-6822, hsa-mir-6824, hsa-mir-6825, hsa-mir-6827, hsa-mir-6829, hsa-mir-6830, hsa-mir-6831, hsa-mir-6832, hsa-mir-6834, hsa-mir-6836, hsa-mir-6838, hsa-mir-6840,
hsa-mir-6841, hsa-mir-6843, hsa-mir-6845, hsa-mir-6846, hsa-mir-6847, hsa-mir-6848, hsa-mir-6849, hsa-mir-6852, hsa-mir-6853, hsa-mir-6854, hsa-mir-6855, hsa-mir-6856, hsa-mir-6857, hsa-mir-6859-1, hsa-mir-6859-3, hsa-mir-6861, hsa-mir-6864, hsa-mir-6865, hsa-mir-6866, hsa-mir-6867, hsa-mir-6869, hsa-mir-6873, hsa-mir-6874, hsa-mir-6876, hsa-mir-6877,
hsa-mir-6879, hsa-mir-6881, hsa-mir-6882, hsa-mir-6884, hsa-mir-6885, hsa-mir-6887, hsa-mir-6888, hsa-mir-6889, hsa-mir-6892, hsa-mir-6893, hsa-mir-7107, hsa-mir-7108, hsa-mir-7110, hsa-mir-7111, hsa-mir-7114, hsa-mir-7150, hsa-mir-7152, hsa-mir-7157, hsa-mir-7161, hsa-mir-744, hsa-mir-761, hsa-mir-762, hsa-mir-765, hsa-mir-7704, hsa-mir-7705,
hsa-mir-7706, hsa-mir-7843, hsa-mir-7844, hsa-mir-7851, hsa-mir-7856, hsa-mir-7976, hsa-mir-8064, hsa-mir-8066, hsa-mir-8073, hsa-mir-8077, hsa-mir-8081, hsa-mir-8082, hsa-mir-8085, hsa-mir-8086, hsa-mir-873, hsa-mir-874, hsa-mir-876, hsa-mir-887, hsa-mir-921, hsa-mir-922, hsa-mir-92b, hsa-mir-93, hsa-mir-933, hsa-mir-937, hsa-mir-939,
hsa-mir-940, hsa-mir-941-1, hsa-mir-941-2, hsa-mir-941-3, hsa-mir-941-4, hsa-mir-941-5, hsa-mir-943, hsa-mir-95, hsa-mir-96, hsa-mir-98
